# protein maturation by iron-sulfur cluster transfer (GO:0097428)

Organism: Mus musculus
Source: miEAA, GO Annotations indirect mature

microRNAs (14):
mmu-miR-1195 mmu-miR-1199-5p mmu-miR-1896 mmu-miR-1898 mmu-miR-1912-3p mmu-miR-3064-3p mmu-miR-3089-5p mmu-miR-3109-3p mmu-miR-363-5p mmu-miR-421-3p mmu-miR-505-3p mmu-miR-665-3p mmu-miR-703 mmu-miR-706
